# capillary leak syndrome

Organism: Danio rerio
Source: Alliance of Genome Resources disease annotations
Evidence codes: IEA electronic annotation

A capillary disease characterized by hypotension, hypoalbuminemia, and hemoconcentration resulting from fluid and protein leakage out of capillaries into surrounding tissues.

Associated genes (1):
- pon1 (paraoxonase 1): implicated via orthology, IEA based on PON1 (Hsa)

Identifier: DOID:14400
Synonyms: capillary leak syndromes; Clarkson disease; clinical capillary leak syndrome; systemic capillary leak syndrome
Parent terms: is a capillary disease; is a syndrome
